Phenotype: abnormal innate avoidance response
Species: Mus musculus
Database: Mouse Genome Informatics, Mammalian Phenotype annotations of single-gene genotypes
Description: any anomaly in the naive behavioral response of an individual to an aversive stimulus, in which the tendency to act defensively is stronger than the tendency to attack
Identifier: MP:0012013
Parent terms: is a abnormal emotion/affect behavior

Genes whose perturbation gives this phenotype (1):
- Shank3 (SH3 and multiple ankyrin repeat domains 3): Shank3<tm1.1Pfw>/Shank3<tm1.1Pfw> PMID:24259569
